Organism: Homo sapiens
Source: Harmonizome dataset HPO Gene-Disease Associations
Set type: phenotype
Association: gene-phenotype associations by mapping disease genes to disease phenotypes
Measurement: association by data aggregation

Genes (138):
- ABCA1 (ATP binding cassette subfamily A member 1)
- ABCD3 (ATP binding cassette subfamily D member 3)
- AIRE (autoimmune regulator)
- ALDH18A1 (aldehyde dehydrogenase 18 family member A1)
- APOA1 (apolipoprotein A1)
- APOB (apolipoprotein B)
- ARSB (arylsulfatase B)
- ASAH1 (N-acylsphingosine amidohydrolase 1)
- B3GALNT2 (beta-1,3-N-acetylgalactosaminyltransferase 2)
- B3GLCT (beta 3-glucosyltransferase)
- B3GNT1
- BAZ1B (bromodomain adjacent to zinc finger domain 1B)
- BUB1 (BUB1 mitotic checkpoint serine/threonine kinase)
- BUB1B (BUB1 mitotic checkpoint serine/threonine kinase B)
- BUB3 (BUB3 mitotic checkpoint protein)
- CEP57 (centrosomal protein 57)
- CHRDL1 (chordin like 1)
- CHST6 (carbohydrate sulfotransferase 6)
- CLIP2 (CAP-Gly domain containing linker protein 2)
- COL11A1 (collagen type XI alpha 1 chain)
- COL18A1 (collagen type XVIII alpha 1 chain)
- COL4A1 (collagen type IV alpha 1 chain)
- COL8A2 (collagen type VIII alpha 2 chain)
- COX7B (cytochrome c oxidase subunit 7B)
- CRPPA (CDP-L-ribitol pyrophosphorylase A)
- CRYAA (crystallin alpha A)
- CRYBA4 (crystallin beta A4)
- CRYBB1 (crystallin beta B1)
- CRYBB2 (crystallin beta B2)
- CRYGC (crystallin gamma C)
- CRYGD (crystallin gamma D)
- CTNS (cystinosin, lysosomal cystine transporter)
- CTSA (cathepsin A)
- CYP1B1 (cytochrome P450 family 1 subfamily B member 1)
- ELN (elastin)
- ELP1 (elongator acetyltransferase complex subunit 1)
- ELP4 (elongator acetyltransferase complex subunit 4)
- EPHX2 (epoxide hydrolase 2)
- ERCC6 (ERCC excision repair 6, chromatin remodeling factor)
- ERCC8 (ERCC excision repair 8, CSA ubiquitin ligase complex subunit)
- ESCO2 (establishment of sister chromatid cohesion N-acetyltransferase 2)
- FERMT1 (FERM domain containing kindlin 1)
- FIG4 (FIG4 phosphoinositide 5-phosphatase)
- FKRP (fukutin related protein)
- FKTN (fukutin)
- FOXC1 (forkhead box C1)
- FOXE3 (forkhead box E3)
- FUCA1 (alpha-L-fucosidase 1)
- GALNS (galactosamine (N-acetyl)-6-sulfatase)
- GBA1 (glucosylceramidase beta 1)
- GJA8 (gap junction protein alpha 8)
- GJB2 (gap junction protein beta 2)
- GJB3 (gap junction protein beta 3)
- GJB4 (gap junction protein beta 4)
- GJB6 (gap junction protein beta 6)
- GLA (galactosidase alpha)
- GLB1 (galactosidase beta 1)
- GNPTAB (N-acetylglucosamine-1-phosphate transferase subunits alpha and beta)
- GNPTG (N-acetylglucosamine-1-phosphate transferase subunit gamma)
- GTF2I (general transcription factor IIi)
- GTF2IRD1 (GTF2I repeat domain containing 1)
- GUSB (glucuronidase beta)
- HCCS (holocytochrome c synthase)
- HDAC9 (histone deacetylase 9)
- IDUA (alpha-L-iduronidase)
- IKBKG (inhibitor of nuclear factor kappa B kinase regulatory subunit gamma)
- JAG1 (jagged canonical Notch ligand 1)
- KERA (keratocan)
- KRT12 (keratin 12)
- KRT3 (keratin 3)
- LAMA3 (laminin subunit alpha 3)
- LARGE1 (LARGE xylosyl- and glucuronyltransferase 1)
- LCAT (lecithin-cholesterol acyltransferase)
- LDLR (low density lipoprotein receptor)
- LIFR (LIF receptor subunit alpha)
- LIMK1 (LIM domain kinase 1)
- MAF (MAF bZIP transcription factor)
- MBTPS2 (membrane bound transcription factor peptidase, site 2)
- MCOLN1 (mucolipin TRP cation channel 1)
- MMP14 (matrix metallopeptidase 14)
- MMP2 (matrix metallopeptidase 2)
- NAGA (alpha-N-acetylgalactosaminidase)
- NDP (norrin cystine knot growth factor NDP)
- NEU1 (neuraminidase 1)
- NF2 (NF2, moesin-ezrin-radixin like (MERLIN) tumor suppressor)
- NOD2 (nucleotide binding oligomerization domain containing 2)
- NTRK1 (neurotrophic receptor tyrosine kinase 1)
- OCLN (occludin)
- OCRL (OCRL inositol polyphosphate-5-phosphatase)
- PAPSS2 (3'-phosphoadenosine 5'-phosphosulfate synthase 2)
- PAX6 (paired box 6)
- PDGFB (platelet derived growth factor subunit B)
- PDGFRB (platelet derived growth factor receptor beta)
- PEX1 (peroxisomal biogenesis factor 1)
- PEX10 (peroxisomal biogenesis factor 10)
- PEX11B (peroxisomal biogenesis factor 11 beta)
- PEX12 (peroxisomal biogenesis factor 12)
- PEX13 (peroxisomal biogenesis factor 13)
- PEX14 (peroxisomal biogenesis factor 14)
- PEX16 (peroxisomal biogenesis factor 16)
- PEX19 (peroxisomal biogenesis factor 19)
- PEX2 (peroxisomal biogenesis factor 2)
- PEX26 (peroxisomal biogenesis factor 26)
- PEX3 (peroxisomal biogenesis factor 3)
- PEX5 (peroxisomal biogenesis factor 5)
- PEX6 (peroxisomal biogenesis factor 6)
- PIGL (phosphatidylinositol glycan anchor biosynthesis class L)
- PIK3R1 (phosphoinositide-3-kinase regulatory subunit 1)
- PITX2 (paired like homeodomain 2)
- PITX3 (paired like homeodomain 3)
- POMGNT1 (protein O-linked mannose N-acetylglucosaminyltransferase 1 (beta 1,2-))
- POMGNT2 (protein O-linked mannose N-acetylglucosaminyltransferase 2 (beta 1,4-))
- POMK (protein O-mannose kinase)
- POMT1 (protein O-mannosyltransferase 1)
- POMT2 (protein O-mannosyltransferase 2)
- PORCN (porcupine O-acyltransferase)
- RAB23 (RAB23, member RAS oncogene family)
- RFC2 (replication factor C subunit 2)
- RIPK4 (receptor interacting serine/threonine kinase 4)
- RXYLT1 (ribitol xylosyltransferase 1)
- SAT1 (spermidine/spermine N1-acetyltransferase 1)
- SC5D (sterol-C5-desaturase)
- SETBP1 (SET binding protein 1)
- SLC20A2 (solute carrier family 20 member 2)
- SLC4A11 (solute carrier family 4 member 11)
- SLC4A4 (solute carrier family 4 member 4)
- SMARCAL1 (SNF2 related chromatin remodeling annealing helicase 1)
- STS (steroid sulfatase)
- SUMF1 (sulfatase modifying factor 1)
- TAT (tyrosine aminotransferase)
- TBCE (tubulin folding cofactor E)
- TBL2 (transducin beta like 2)
- TGFB2 (transforming growth factor beta 2)
- TGFBI (transforming growth factor beta induced)
- TRAPPC2 (trafficking protein particle complex subunit 2)
- TRPV3 (transient receptor potential cation channel subfamily V member 3)
- UBIAD1 (UbiA prenyltransferase domain containing 1)
- YAP1 (Yes1 associated transcriptional regulator)

Gene set: abnormality of corneal stroma
An abnormality of the stroma of cornea, also known as the substantia propria of cornea. (Human Phenotype Ontology, HP_0011492)
Link: http://compbio.charite.de/hpoweb/showterm?id=HP:0011492
